Organism: Bos taurus
Source: Gene Ontology annotations
Aspect: biological process
Evidence codes: IBA biological aspect of ancestor; IEA electronic annotation; ISS sequence or structural similarity

Genes annotated directly (9):
- AJUBA (ajuba LIM protein): involved in, ISS; IBA; IEA
- LIMD1 (LIM domain containing 1): involved in, ISS; IBA; IEA
- PPP2CA (protein phosphatase 2 catalytic subunit alpha): involved in, ISS; IEA
- PPP2R1A (protein phosphatase 2 scaffold subunit Aalpha): involved in, ISS
- SIKE1 (suppressor of IKBKE 1): involved in, IEA; ISS
- STRIP1 (striatin interacting protein 1): involved in, ISS; IBA
- STRIP2 (striatin interacting protein 2): involved in, IBA
- STRN3 (striatin 3): involved in, ISS; IEA
- WTIP (WT1 interacting protein): involved in, IBA

Genes annotated directly: involved in, IEA (11):
DLG5, MARK3, SHANK2, SIRT1, SRC, STRN4, VCP, VGLL4, WWC1, WWC2, YAP1

GO term: negative regulation of hippo signaling
Any process that stops, prevents, or reduces the frequency, rate or extent of hippo signaling.
Identifier: GO:0035331
Synonyms: negative regulation of hippo signaling pathway
Parent terms: is a regulation of hippo signaling; is a negative regulation of intracellular signal transduction
Regulates: negatively regulates hippo signaling
